# positive regulation of mitotic centrosome separation

Organism: Canis lupus familiaris
Source: Gene Ontology annotations
Aspect: biological process
Evidence codes: IBA biological aspect of ancestor; IEA electronic annotation

Any process that activates or increases the frequency, rate or extent of centrosome separation.

Genes annotated directly (3):
- UBXN2B (UBX domain protein 2B): involved in, IBA; IEA
- RANBP1 (RAN binding protein 1): involved in, IEA
- NSFL1C (NSFL1 cofactor): involved in, IBA; IEA

Identifier: GO:0046604
Synonyms: up regulation of mitotic centrosome separation; up-regulation of mitotic centrosome separation; upregulation of mitotic centrosome separation
Parent terms: is a regulation of mitotic centrosome separation; is a positive regulation of cell cycle process
Regulates: positively regulates mitotic centrosome separation
